# Protein processing in endoplasmic reticulum

Organism: Mus musculus
Source: miEAA, KEGG mature

microRNAs (221):
mmu-let-7b-5p, mmu-miR-103-3p, mmu-miR-106a-5p, mmu-miR-106b-5p, mmu-miR-107-3p, mmu-miR-10a-5p, mmu-miR-10b-5p, mmu-miR-1187, mmu-miR-1188-5p, mmu-miR-1192, mmu-miR-1195, mmu-miR-1197-3p, mmu-miR-1199-5p, mmu-miR-1224-5p, mmu-miR-124-3p, mmu-miR-1249-3p, mmu-miR-125b-5p, mmu-miR-1264-3p, mmu-miR-128-3p, mmu-miR-129-1-3p, mmu-miR-129-2-3p, mmu-miR-129-5p, mmu-miR-136-5p, mmu-miR-143-3p, mmu-miR-149-5p,
mmu-miR-150-5p, mmu-miR-153-3p, mmu-miR-155-3p, mmu-miR-15a-5p, mmu-miR-16-5p, mmu-miR-17-5p, mmu-miR-181a-5p, mmu-miR-181b-5p, mmu-miR-1839-5p, mmu-miR-185-5p, mmu-miR-188-3p, mmu-miR-188-5p, mmu-miR-1896, mmu-miR-1897-3p, mmu-miR-1904, mmu-miR-1905, mmu-miR-1906, mmu-miR-1912-3p, mmu-miR-1927, mmu-miR-193a-3p, mmu-miR-193b-3p, mmu-miR-194-5p, mmu-miR-1941-3p, mmu-miR-1943-5p, mmu-miR-1952,
mmu-miR-1953, mmu-miR-1955-3p, mmu-miR-195a-5p, mmu-miR-1960, mmu-miR-1968-5p, mmu-miR-196a-5p, mmu-miR-196b-5p, mmu-miR-1971, mmu-miR-1981-5p, mmu-miR-1983, mmu-miR-19b-3p, mmu-miR-1a-3p, mmu-miR-203-3p, mmu-miR-204-5p, mmu-miR-205-5p, mmu-miR-207, mmu-miR-20a-5p, mmu-miR-20b-5p, mmu-miR-210-3p, mmu-miR-216a-5p, mmu-miR-217-5p, mmu-miR-218-5p, mmu-miR-223-3p, mmu-miR-23a-3p, mmu-miR-24-3p,
mmu-miR-26a-5p, mmu-miR-27a-3p, mmu-miR-290a-3p, mmu-miR-290a-5p, mmu-miR-291a-3p, mmu-miR-292a-3p, mmu-miR-292a-5p, mmu-miR-294-3p, mmu-miR-295-3p, mmu-miR-297a-5p, mmu-miR-297b-5p, mmu-miR-297c-5p, mmu-miR-298-5p, mmu-miR-29b-3p, mmu-miR-301b-3p, mmu-miR-302a-3p, mmu-miR-302b-3p, mmu-miR-302c-3p, mmu-miR-302d-3p, mmu-miR-3057-3p, mmu-miR-3060-3p, mmu-miR-3062-5p, mmu-miR-3064-3p, mmu-miR-3072-3p, mmu-miR-3082-5p,
mmu-miR-3084-3p, mmu-miR-3089-5p, mmu-miR-3098-3p, mmu-miR-30e-5p, mmu-miR-3100-5p, mmu-miR-3102-3p, mmu-miR-3105-3p, mmu-miR-3108-5p, mmu-miR-3110-5p, mmu-miR-323-5p, mmu-miR-324-3p, mmu-miR-324-5p, mmu-miR-329-3p, mmu-miR-33-5p, mmu-miR-331-5p, mmu-miR-335-3p, mmu-miR-338-5p, mmu-miR-339-5p, mmu-miR-340-5p, mmu-miR-342-3p, mmu-miR-344d-3p, mmu-miR-344e-3p, mmu-miR-3471, mmu-miR-3473a, mmu-miR-3473c,
mmu-miR-3473d, mmu-miR-34a-5p, mmu-miR-34b-3p, mmu-miR-34b-5p, mmu-miR-350-3p, mmu-miR-3572-3p, mmu-miR-361-5p, mmu-miR-362-3p, mmu-miR-362-5p, mmu-miR-363-5p, mmu-miR-369-3p, mmu-miR-374b-5p, mmu-miR-374c-5p, mmu-miR-377-3p, mmu-miR-378a-3p, mmu-miR-384-3p, mmu-miR-3968, mmu-miR-410-3p, mmu-miR-412-3p, mmu-miR-425-5p, mmu-miR-429-3p, mmu-miR-431-5p, mmu-miR-448-3p, mmu-miR-449a-5p, mmu-miR-450b-5p,
mmu-miR-455-3p, mmu-miR-455-5p, mmu-miR-466a-5p, mmu-miR-466d-5p, mmu-miR-466e-5p, mmu-miR-466f-3p, mmu-miR-466h-5p, mmu-miR-466i-3p, mmu-miR-466i-5p, mmu-miR-466j, mmu-miR-466k, mmu-miR-466l-3p, mmu-miR-466l-5p, mmu-miR-466m-3p, mmu-miR-466m-5p, mmu-miR-466n-5p, mmu-miR-466o-3p, mmu-miR-466p-5p, mmu-miR-466q, mmu-miR-467a-5p, mmu-miR-467f, mmu-miR-495-3p, mmu-miR-497a-5p, mmu-miR-503-5p, mmu-miR-509-5p,
mmu-miR-5101, mmu-miR-5104, mmu-miR-5113, mmu-miR-5123, mmu-miR-5125, mmu-miR-5127, mmu-miR-5128, mmu-miR-5135, mmu-miR-541-5p, mmu-miR-546, mmu-miR-590-3p, mmu-miR-592-5p, mmu-miR-667-3p, mmu-miR-669b-5p, mmu-miR-669c-3p, mmu-miR-669e-5p, mmu-miR-669f-3p, mmu-miR-669g, mmu-miR-669h-3p, mmu-miR-669k-3p, mmu-miR-669m-5p, mmu-miR-669n, mmu-miR-674-5p, mmu-miR-684, mmu-miR-692,
mmu-miR-696, mmu-miR-698-3p, mmu-miR-703, mmu-miR-706, mmu-miR-709, mmu-miR-712-5p, mmu-miR-717, mmu-miR-741-3p, mmu-miR-742-3p, mmu-miR-743a-3p, mmu-miR-743b-3p, mmu-miR-758-3p, mmu-miR-759, mmu-miR-7b-5p, mmu-miR-871-5p, mmu-miR-875-3p, mmu-miR-876-5p, mmu-miR-880-3p, mmu-miR-882, mmu-miR-9-5p, mmu-miR-93-5p
